Gene list: PMC2814006__F1
Species: Homo sapiens
Database: Harmonizome dataset PFOCR Pathway Figure Associations 2024
Description: IL-1 and TNF signal transduction events (Pathway Figure Optical Character Recognition, )
Study: PMC2814006
Link: https://pfocr.wikipathways.org/figures/PMC2814006__F1.html
Set type: pathway
Association: protein-pathway associations extracted from figures in published literature
Measurement: association by literature curation

Genes (9):
- IRAK1 (interleukin 1 receptor associated kinase 1)
- MYD88 (MYD88 innate immune signal transduction adaptor)
- TAB1 (TGF-beta activated kinase 1 (MAP3K7) binding protein 1)
- TAB2 (TGF-beta activated kinase 1 (MAP3K7) binding protein 2)
- TAB3 (TGF-beta activated kinase 1 (MAP3K7) binding protein 3)
- TNF (tumor necrosis factor)
- TRADD (TNFRSF1A associated via death domain)
- TRAF2 (TNF receptor associated factor 2)
- TRAF6 (TNF receptor associated factor 6)
